Organism: Homo sapiens
Source: Enrichr library CellMarker 2024
Set type: marker genes of a cell type
Resource: http://bio-bigdata.hrbmu.edu.cn/CellMarker/

Genes (12):
GPR183, FCMR, SELL, SETMAR, MS4A1, FCER2, LGALS13, REL, CD69, NR4A2, CD83, HLA-DRB5

Gene set: Follicular B Cell Lung Human
